Organism: Drosophila melanogaster
Source: FlyBase phenotype annotations (phenotypic class, or the anatomical structure affected)

Genes whose perturbation gives this phenotype (23):
- pbl (pebble): pbl<Z4836> (male) PMID:15004238
- ghi (ghiberti): ghi<Z0287> (male) PMID:15004238
- KrT95D (Krueppel target at 95D): Pacs<Z1610> (male) PMID:15004238
- zip (zipper): zip<z2097> (male) PMID:15004238
- brun (brunelleschi): brun<Z3358> (male) PMID:15004238
- chic (chickadee): chic<R1> (male) PMID:9450933; chic<35A> (male) PMID:9450933
- bond (james bond): bond<Z0165> (male) PMID:15004238; bond<Z5274> (male) PMID:15004238
- Det (Deterin): Det<Z2775> (male) PMID:15004238
- arm (armadillo): arm<4> (somatic clone) PMID:23774295
- bns: bns<Z3021> (male) PMID:15004238
- Rab1 (Rab1): Rab1<Z4144> (male) PMID:15004238
- vib (vibrator): vib<Z3934> (male) PMID:15004238
- dia (diaphanous): dia<Z5930> (male) PMID:15004238; dia<1> (male) PMID:9450933; dia<3> (male) PMID:9450933
- Klp3A (Kinesin-like protein at 3A): Klp3A<63e4> (male) PMID:9450933
- fws (four way stop): fws<Z0161> (male) PMID:15004238
- fsco (four score): fsco<Z1376> (male) PMID:15004238
- Zw10 (Zeste-white 10): Zw10<5> PMID:22685323
- Sec8 (Secretory 8): Sec8<Z1010> (male) PMID:15004238
- sau (sauron): sau<Z2217> (male) PMID:15004238
- cia (ciambella): cia<Z4674> (male) PMID:15004238
- nesd (nessun dorma): nesd<EY08338> PMID:21187330
- Rok (Rho kinase): Rok<2> (somatic clone) PMID:23774295
- Exo84 (Exocyst 84): Exo84<Z4840> (male) PMID:15004238

Phenotype: contractile ring
